# ascospore wall (1->3)-beta-D-glucan biosynthetic process

Organism: Schizosaccharomyces pombe
Source: Gene Ontology annotations
Aspect: biological process
Evidence codes: IMP mutant phenotype

The chemical reactions and pathways resulting in the formation of (1->3)-beta-D-glucans, compounds composed of glucose residues linked by (1->3)-beta-D-glucosidic bonds, found in the walls of ascospores.

Genes annotated directly (1):
- bgs2 (spore wall 1,3-beta-glucan synthase catalytic subunit Bgs2): involved in, IMP PMID:10922478; IMP PMID:11069657

Identifier: GO:0034413
Synonyms: ascospore wall 1,3-beta-glucan anabolism; ascospore wall 1,3-beta-glucan biosynthesis; ascospore wall 1,3-beta-glucan formation; ascospore wall 1,3-beta-glucan synthesis; ascospore wall beta-1,3-glucan anabolism; ascospore wall beta-1,3-glucan biosynthesis
Parent terms: is a ascospore wall (1->3)-beta-D-glucan metabolic process; is a ascospore wall beta-glucan biosynthetic process; is a fungal-type cell wall (1->3)-beta-D-glucan biosynthetic process
